Relations of Homo sapiens PRRC1 in curated interaction databases, through Pathway Commons

PRRC1 interacts with ACAT2 (BioGRID) [PMID 26344197]; AP1G1 (BioGRID) [PMID 22863883]; APOA1 (IntAct) [PMID 33845483]; APP (BioGRID) [PMID 21832049]; CBL (BioGRID) [PMID 36470425]; CERS2 (BioGRID) [PMID 33961781]; CFTR (IntAct) [PMID 36012204]; CUTC (BioGRID) [PMID 22863883]; DISC1 (IntAct) [PMID 31413325]; DLG1 (BioGRID) [PMID 35831314]; DNAJB6 (BioGRID) [PMID 33961781]; ELAVL1 (BioGRID) [PMID 19322201]; FERMT2 (BioGRID) [PMID 33961781]; FSD1 (IntAct/BioGRID) [PMID 26186194, 28514442]; FUOM (IntAct/BioGRID) [PMID 28514442]; FYTTD1 (IntAct/BioGRID) [PMID 26186194, 28514442]; HARS1 (BioGRID) [PMID 26344197]; HNRNPA1 (BioGRID) [PMID 26344197]; HNRNPAB (BioGRID) [PMID 35831314]; HSPA8 (BioGRID) [PMID 33961781]; HTT (IntAct/BioGRID) [PMID 25959826, 32814053]; MCM2 (BioGRID) [PMID 22863883]; MCM7 (BioGRID) [PMID 22863883]; NEDD9 (IntAct) [PMID 20360068]; NPEPL1 (BioGRID) [PMID 26344197].
PRRC1 interacts with NRP1 (BioGRID) [PMID 34709727]; OGT (BioGRID) [PMID 32994395]; PAFAH1B2 (BioGRID) [PMID 26344197]; PFKM (BioGRID) [PMID 26344197]; PIN1 (IntAct/BioGRID) [PMID 16055720, 25416956]; PLK1 (IntAct/BioGRID) [PMID 25659891, 28514442, 33961781]; POU5F1 (BioGRID) [PMID 26687479]; PPIB (BioGRID) [PMID 26344197]; PPP1CA (BioGRID) [PMID 29669786]; PRC1 (BioGRID) [PMID 31586073]; PRKN (BioGRID) [PMID 35256949]; PSMG1 (BioGRID) [PMID 26344197]; RAB1A (BioGRID) [PMID 26344197]; RHOA (BioGRID) [PMID 26344197]; SAR1A (BioGRID) [PMID 35844135]; SAR1B (BioGRID) [PMID 35844135]; SARS1 (BioGRID) [PMID 26344197]; SDC1 (IntAct/BioGRID) [PMID 28514442]; SEC23A (BioGRID) [PMID 33961781, 35271311]; SEC23B (IntAct/BioGRID) [PMID 21516116, 25416956]; SEC24A (BioGRID) [PMID 33961781]; SEC24B (BioGRID) [PMID 33961781]; SEC24C (BioGRID) [PMID 33961781]; SEC24D (BioGRID) [PMID 33961781]; SHMT1 (BioGRID) [PMID 26344197].
PRRC1 interacts with SHMT2 (BioGRID) [PMID 26344197]; SNRNP27 (IntAct/BioGRID) [PMID 28514442]; SOX2 (BioGRID) [PMID 34732716]; TRIM67 (BioGRID) [PMID 36215168]; TSG101 (IntAct/BioGRID) [PMID 35044719]; YWHAG (IntAct/BioGRID) [PMID 36931259]; YWHAH (IntAct/BioGRID) [PMID 36931259].